GO term: auxin binding
Species: Arabidopsis thaliana
Database: Gene Ontology annotations
Description: Binding to auxin, a plant hormone that regulates aspects of plant growth.
Identifier: GO:0010011
Parent terms: is a hormone binding
Aspect: molecular function
Evidence codes: IBA biological aspect of ancestor; IDA direct assay; IEA electronic annotation; IMP mutant phenotype; ISS sequence or structural similarity

Genes annotated directly (6):
- ABP1 (endoplasmic reticulum auxin binding protein 1): enables, IMP PMID:9804548; IEA; ISS; IBA
- AUX1 (Transmembrane amino acid transporter family protein): enables, IDA PMID:18614710
- GER1: enables, IDA PMID:37979582; IEA
- GER3 (germin 3): enables, IDA PMID:37979582; IEA
- GLP9 (germin-like protein 9): enables, IDA PMID:41043433
- TIR1 (F-box/RNI-like superfamily protein): enables, IDA PMID:17410169; IDA PMID:18391211

Genes annotated directly: enables, ISS (5):
- AFB2 (auxin signaling F-box 2)
- AFB3 (auxin signaling F-box 3)
- AFB4 (RNI-like superfamily protein)
- AFB5 (auxin F-box protein 5)
- GRH1 (GRR1-like protein 1)
